Disease: Nagashima-type palmoplantar keratosis
Species: Drosophila melanogaster
Database: Alliance of Genome Resources disease annotations
Description: A nonepidermolytic palmoplantar keratoderma characterized by mild, well-demarcated, diffuse erythematous hyperkeratosis that is nonprogressive after the second decade of life which extends onto the dorsal surfaces of the palms and feet and the Achilles tendon area, with a high frequency of hyperhidrosis on the palms and soles and without flexion contractures or constricting bands that has material basis in homozygous or compound heterozygous mutation in the SERPINB7 gene on chromosome 18q21.33.
Identifier: DOID:0070555
Synonyms: NPPK; palmoplantar keratoderma Nagashima type; PPKN; SERPINB7-RELATED CONDITION; SERPINB7-RELATED DISORDERS
Parent terms: is a nonepidermolytic palmoplantar keratoderma; is a autosomal recessive disease; is a Diffuse Palmoplantar Keratoderma
Evidence codes: IEA electronic annotation

Associated genes (15):
- nec (necrotic): implicated via orthology, IEA based on SERPINB7 (Hsa)
- Spn27A (Serpin 27A): implicated via orthology, IEA based on SERPINB7 (Hsa)
- Spn28B (Serpin 28B): implicated via orthology, IEA based on SERPINB7 (Hsa)
- Spn28Da (Serpin 28Da): implicated via orthology, IEA based on SERPINB7 (Hsa)
- Spn28Db (Serpin 28Db): implicated via orthology, IEA based on SERPINB7 (Hsa)
- Spn28F (Serpin 28F): implicated via orthology, IEA based on SERPINB7 (Hsa)
- Spn31A (Serpin 31A): implicated via orthology, IEA based on SERPINB7 (Hsa)
- Spn38F (Serpin 38F): implicated via orthology, IEA based on SERPINB7 (Hsa)
- Spn42Dc (Serpin 42Dc): implicated via orthology, IEA based on SERPINB7 (Hsa)
- Spn42Dd (Serpin 42Dd): implicated via orthology, IEA based on SERPINB7 (Hsa)
- Spn43Aa (Serpin 43Aa): implicated via orthology, IEA based on SERPINB7 (Hsa)
- Spn47C (Serpin 47C): implicated via orthology, IEA based on SERPINB7 (Hsa)
- Spn53F (Serpin 53F): implicated via orthology, IEA based on SERPINB7 (Hsa)
- Spn88Ea (Serpin 88Ea): implicated via orthology, IEA based on SERPINB7 (Hsa)
- Spn88Eb (Serpin 88Eb): implicated via orthology, IEA based on SERPINB7 (Hsa)
